Gene set: DNA double-strand break processing
Species: Homo sapiens
Database: Harmonizome dataset GO Biological Process Annotations 2023
Description: The 5' to 3' exonucleolytic resection of the DNA at the site of the break to form a 3' single-strand DNA overhang. (Gene Ontology, GO_0000729)
Link: http://amigo.geneontology.org/amigo/term/GO_0000729
Set type: biological process
Association: gene-biological process associations from curated gene annotations
Measurement: association by literature curation

Genes (16):
- MRE11 (MRE11 double strand break repair nuclease)
- DNA2 (DNA replication helicase/nuclease 2)
- RAD52 (RAD52 DNA repair protein)
- RBBP8 (RB binding protein 8, endonuclease)
- UBE2N (ubiquitin conjugating enzyme E2 N)
- RAD50 (RAD50 double strand break repair protein)
- SETMAR (SET and mariner transposase domain methyltransferase)
- NBN (nibrin)
- SLX1A (structure-specific endonuclease subunit SLX1A)
- RNF138 (ring finger protein 138)
- HELQ (helicase, POLQ like)
- SMARCAD1 (SNF2 related chromatin remodeling ATPase with DExD box 1)
- SLX4 (SLX4 structure-specific endonuclease subunit)
- UBE2V2 (ubiquitin conjugating enzyme E2 V2)
- EXD2 (exonuclease 3'-5' domain containing 2)
- BLM (BLM RecQ like helicase)
